Gene set: PMC10247733-41408 2023 863 MOESM2 ESM.pdf-569-ZNF213 ZNF213
Species: Homo sapiens
Database: Enrichr library Rummagene transcription factors
Study: PMC10247733
Set type: gene sets mined from supplementary tables of open-access papers
Resource: https://rummagene.com/

Genes (34):
- ZNF235 (zinc finger protein 235)
- ZNF718 (zinc finger protein 718)
- ZPR1 (ZPR1 zinc finger)
- ZNF90 (zinc finger protein 90)
- ZNF490 (zinc finger protein 490)
- ZNF251 (zinc finger protein 251)
- ZNF595 (zinc finger protein 595)
- ZNF25 (zinc finger protein 25)
- ZNF260 (zinc finger protein 260)
- ZNF726 (zinc finger protein 726)
- ZNF484 (zinc finger protein 484)
- ZNF716 (zinc finger protein 716)
- ZNF24 (zinc finger protein 24)
- ZNF248 (zinc finger protein 248)
- ZNF23 (zinc finger protein 23)
- ZNF217 (zinc finger protein 217)
- ZNF236 (zinc finger protein 236)
- ZNF266 (zinc finger protein 266)
- ZNF263 (zinc finger protein 263)
- ZNF880 (zinc finger protein 880)
- ZNF22 (zinc finger protein 22)
- ZNF250 (zinc finger protein 250)
- ZNF239 (zinc finger protein 239)
- ZNF562 (zinc finger protein 562)
- ZNF117 (zinc finger protein 117)
- ZNF268 (zinc finger protein 268)
- ZNF708 (zinc finger protein 708)
- ZNF284 (zinc finger protein 284)
- ZNF561 (zinc finger protein 561)
- ZNF267 (zinc finger protein 267)
- ZNF732 (zinc finger protein 732)
- ZNF219 (zinc finger protein 219)
- ZNF728 (zinc finger protein 728)
- ZNF221 (zinc finger protein 221)
